smooth muscle tissue development
Sus scrofa, Gene Ontology annotations

The process whose specific outcome is the progression of smooth muscle over time, from its formation to the mature structure.

Identifier: GO:0048745
Parent terms: is a muscle tissue development
Child terms with annotated genes: aorta smooth muscle tissue morphogenesis (3); kidney smooth muscle tissue development (1)
Aspect: biological process
Evidence codes: IBA biological aspect of ancestor; IEA electronic annotation

Genes annotated directly (1):
- FOXP2 (forkhead box P2): involved in, IBA

Genes annotated directly: involved in, IEA (6):
- SMO (smoothened, frizzled class receptor)
- STRA6 (signaling receptor and transporter of retinol STRA6)
- ENG (endoglin)
- SHH (sonic hedgehog signaling molecule)
- NPR2 (natriuretic peptide receptor 2)
- TFAP2B (transcription factor AP-2 beta)

Further genes annotated to more specific terms (4):
- EFEMP2 (EGF containing fibulin extracellular matrix protein 2)
- OSR1 (odd-skipped related transcription factor 1)
- MYLK (myosin light chain kinase)
- PROX1 (prospero homeobox 1)
